Organism: Homo sapiens
Source: Harmonizome dataset GeneRIF Biological Term Annotations
Set type: biological term
Association: gene-biological term associations from literature-supported statements describing functions of genes
Measurement: association by literature curation

Genes (11):
HMGA1, IGFBP5, IGFBP4, CCN2, ILK, ACAN, IGFBP6, IGFBP3, IGF1, IGFBP2, IGFBP1

Gene set: igfbp
